Compound: TENILAPINE
Species: Homo sapiens
Database: Probes & Drugs

Targets (11):
- CHRM1 (cholinergic receptor muscarinic 1): biochemical pActivity 6.59
- CHRM2 (cholinergic receptor muscarinic 2): biochemical pActivity 7.21
- CHRM3 (cholinergic receptor muscarinic 3): biochemical pActivity 6.28
- CHRM4 (cholinergic receptor muscarinic 4): biochemical pActivity 6.37
- CHRM5 (cholinergic receptor muscarinic 5): biochemical pActivity 6.18
- DRD2 (dopamine receptor D2): biochemical pActivity 5.8
- DRD4 (dopamine receptor D4): biochemical pActivity 6.14
- HTR2A (5-hydroxytryptamine receptor 2A): biochemical pActivity 7.4
- HTR2C (5-hydroxytryptamine receptor 2C): biochemical pActivity 6.82
- HTR6 (5-hydroxytryptamine receptor 6): biochemical pActivity 6.24
- HTR7 (5-hydroxytryptamine receptor 7): biochemical pActivity 7.3
